Gene list: Mevalonic aciduria
Species: Homo sapiens
Database: Enrichr library Rare Diseases AutoRIF Gene Lists
Set type: genes associated with a disease
Resource: https://amp.pharm.mssm.edu/geneshot/

Genes (107):
ACAA1, ACADM, ACSL1, AIM2, AIPL1, APOE, ATG7, BABAM2, BAD, BCL11B, C3, C5, CALCA, CAPS, CAPS2, CARD14, CARMIL1, CASP1, CASP3, CBLB, CCL2, CD14, CD2, CD28, CD4,
CD40, CD80, CD86, CDC42, CRP, CXCL12, CXCR4, CYP51A1, DHCR7, DPP4, DSP, FADS1, FDFT1, G6PD, GIP, GLP1R, GRID2, GRK1, HMGCR, HP, IAPP, IGF1, IL18, IL1B, IL4,
INHA, JAK1, KCTD10, KIN, KLHL27, KRAS, LACC1, LAT, LIPC, MEFV, MMAB, MSC, MTOR, MVD, MVK, NLRC4, NLRP1, NLRP12, NLRP3, NOD2, PDE6D, PEX5, PKN1, PKN2, PMVK,
POLE, PSTPIP1, PTX3, RAB14, RAB1A, RAB28, RAB7A, RAC1, RHO, RHOA, RPGR, S100A12, SAG, SC5D, SEC23B, SOD2, SP1, SREBF1, STAT1, STAT3, TAT, TG, TLE5, TLR2, TLR4,
TNF, TNFAIP3, TNFRSF1A, TNFSF13B, TNN, UNG, XIAP
